death-inducing signaling complex
Homo sapiens, Harmonizome dataset GO Cellular Component Annotations 2015

A protein complex formed by the association of signaling proteins with a death receptor upon ligand binding. The complex includes procaspases and death domain-containing proteins in addition to the ligand-bound receptor, and may control the activation of caspases 8 and 10. (Gene Ontology, GO_0031264)

Link: http://amigo.geneontology.org/amigo/term/GO:0031264
Set type: cellular component

Genes (8):
- FAS (Fas cell surface death receptor)
- RIPK1 (receptor interacting serine/threonine kinase 1)
- CASP8 (caspase 8)
- FADD (Fas associated via death domain)
- CASP10 (caspase 10)
- TRADD (TNFRSF1A associated via death domain)
- FAF1 (Fas associated factor 1)
- CFLAR (CASP8 and FADD like apoptosis regulator)
